Organism: Homo sapiens
Source: Harmonizome dataset TISSUES Text-mining Tissue Protein Expression Evidence Scores
Set type: tissue
Association: protein-tissue associations from automated text-mining of biomedical literature
Measurement: association by text-mining

Genes (52):
PAM16, UST, TMEM11, API5, RBPMS, ARTN, FUCA1, FBXO2, MGAM, TNFRSF11A, NSL1, TTK, FAIM2, MX1, RGMA, RB1, TPRG1L, LY6E, TARS1, KRT86, EFS, TP53INP1, GART, PPARGC1B, B4GALT5,
MX2, TRDN, WNT2, RFXANK, CFB, RPTOR, CLDN11, CILK1, GPANK1, SLC4A4, GOLPH3, FES, HSPA9, ADAMTS2, HAS1, LGR5, BIRC2, UTS2, ITGA2, KMT2A, SPG7, CDKN2A, PON1, POR, GSTM2,
EZR, FOS

Set: plume
Organisms as Riftia pachyptila end with a deep red fan-like structure (plume) which extends into the water and which absorbs H2S and O2 for the bacteria, and also absorbs CO2 for use as synthetic raw material. An animal structure having a main shaft bearing many hairs or filamentous parts; especially: a full bushy tail. (BRENDA Tissue and Enzyme Source Ontology, BTO_0002480)
